Disease: congenital stationary night blindness
Species: Homo sapiens
Database: Alliance of Genome Resources disease annotations
Description: A hereditary night blindness that is characterized by hemeralopia with a moderate loss of visual acuity and caused by defective photoreceptor-to-bipolar cell signaling with common ERG findings of reduced or absent b-waves and generally normal a-waves.
Identifier: DOID:0050534
Synonyms: congenital essential nyctalopia; congenital stationary night blindness, type 1; hemeralopia-myopia
Parent terms: is a physical disorder; is a myopia; is a hereditary night blindness
Child terms with annotated genes: Oguchi disease-1 (1); Oguchi disease-2 (1); congenital stationary night blindness 1G (1); congenital stationary night blindness autosomal dominant 3 (1); congenital stationary night blindness autosomal dominant 1 (1); congenital stationary night blindness autosomal dominant 2 (1); congenital stationary night blindness 1F (1); congenital stationary night blindness 1B (1); congenital stationary night blindness 1H (1); congenital stationary night blindness 1C (1); congenital stationary night blindness 1D (1); congenital stationary night blindness 1E (1); congenital stationary night blindness 1A (1); congenital stationary night blindness 2A (1)
Evidence codes: IAGP association of genotype and phenotype; IEA electronic annotation

Associated genes (6):
- NYX (nyctalopin): implicated via orthology, IEA based on nyx (Dre)
- GUCY2D (guanylate cyclase 2D, retinal): implicated, IAGP
- TRPV3 (transient receptor potential cation channel subfamily V member 3): implicated, IAGP PMID:19878917
- CACNA1F (calcium voltage-gated channel subunit alpha1 F): implicated, IAGP PMID:12111638 | implicated via orthology, IEA based on Cacna1f (Rno), cacna1fa (Dre)
- TRPM1 (transient receptor potential cation channel subfamily M member 1): implicated, IAGP PMID:19896109; IAGP PMID:19878917; IAGP PMID:19896113
- CABP4 (calcium binding protein 4): implicated, IAGP

Further genes annotated to more specific terms (10):
- RHO (rhodopsin)
- SLC24A1 (solute carrier family 24 member 1)
- GNB3 (G protein subunit beta 3)
- GRK1 (G protein-coupled receptor kinase 1)
- GPR179 (G protein-coupled receptor 179)
- GRM6 (glutamate metabotropic receptor 6)
- LRIT3 (leucine rich repeat, Ig-like and transmembrane domains 3)
- PDE6B (phosphodiesterase 6B)
- SAG (S-antigen visual arrestin)
- GNAT1 (G protein subunit alpha transducin 1)
